Scoliosis
Homo sapiens, Harmonizome dataset DISEASES Experimental Gene-Disease Association Evidence Scores 2025

An appreciable lateral deviation in the normally straight vertical line of the spine. (Dorland, 27th ed) (Experimental Factor Ontology, EFO_0004273)

Set type: disease
Association: gene-disease associations by integrating evidence from experimental studies
Measurement: genetic association by data aggregation from genome-wide association and other genetic association studies

Genes (84):
LBX1, HIVEP2, ADGRG6, BNC2, CDH13, MEIS1, KDSR, PHLPP1, BCL2, MAGI1, TNIK, TLX1, IBA57, C1orf35, GUK1, GJC2, WNT3A, ARF1, MRPL55, NKX6-1, CNTFR, GALT, DNAI1, IL11RA, BOLA1,
MTMR11, ARID3C, H2AC20, SF3B4, RPP25L, H3C14, H3C15, H2BC21, OTUD7B, SV2A, DCTN3, PHF24, H4C14, H4C15, CCL27, SIGMAR1, ENHO, H2AC21, MED22, RPL7A, OBP2B, GBGT1, SURF6, SURF4, SURF2,
SURF1, SEPTIN5, RTL10, GNB1L, GP1BB, TBX1, CSMD1, KIF24, NUDT2, MYORG, FAM219A, UBAP1, CFAP44, BOC, SEC16B, CREB5, TRIL, SOX6, NT5DC1, COL10A1, FRK, PLXNA2, FTO, RPGRIP1L, TENT5A,
BCKDHB, ZFAND2A, UNCX, SH2D1B, UHMK1, UAP1, C1orf226, MEOX2, AGMO
